Organism: Homo sapiens
Source: Human Phenotype Ontology gene annotations

Genes with this phenotype in their diseases (4):
- CA5A (carbonic anhydrase 5A): hyperammonemic encephalopathy due to carbonic anhydrase VA deficiency (OMIM:615751, 4/4)
- HLCS (holocarboxylase synthetase): holocarboxylase synthetase deficiency (OMIM:253270, 1/1)
- IVD (isovaleryl-CoA dehydrogenase): Isovaleric acidemia (ORPHA:33, frequent)
- MCCC1 (methylcrotonyl-CoA carboxylase subunit 1): 3-methylcrotonyl-CoA carboxylase 1 deficiency (OMIM:210200, 10/10)

Phenotype: 3-hydroxyisovaleric aciduria
Concentration of 3-hydroxyisovaleric acid in the urine above the normal range.
Identifier: HP:0033111
Synonyms: Increased urine 3-hydroxyisovaleric acid level
Parent terms: is a Organic aciduria
